Organism: Homo sapiens
Source: MSigDB 2026.2.Hs, GO biological process

Members (23):
ADAM11, AKT1, ATAT1, CAPN2, EDNRB, GCH1, GRIA1, LPAR5, MRGPRX2, MTOR, P2RX4, PRKCG, RELN, RET, SCN10A, SCN11A, SCN3A, TACR1, THBS1, THBS4, TMEM45B, TSPO, UCN

Set: GOBP_RESPONSE_TO_PAIN
response to pain
Exact source: GO:0048265
